microRNA set: phosphoethanolamine phosphatase activity (GO:0052732)
Species: Mus musculus
Database: miEAA, GO Annotations indirect mature

microRNAs (1):
- mmu-miR-122-5p
